# ADRENAL GLAND

Organism: Homo sapiens
Source: Enrichr library TISSUES Experimental 2025
Set type: genes or proteins expressed in a tissue or cell type
Resource: https://tissues.jensenlab.org/Search

Genes (1139):
A2M, AADACL2, ABCA12, ABCA8, ABCB1, ABCC5, ABCF3, ABCG8, ABHD16A, ABHD17A, ABHD2, ABI2, ACADVL, ACAP3, ACKR4, ACO2, ACOT4, ACOT6, ACOT9, ACSF2, ACSL3, ACSS3, ADAM15, ADAM29, ADAMDEC1,
ADAMTS1, ADAMTS13, ADAT3, ADGRE3, ADGRF4, ADGRG3, ADGRG4, ADGRG5, ADIG, ADM2, AFG3L2, AFM, AGBL2, AGMO, AIFM1, AJAP1, AK3, AKR1B1, ALDH1L2, ALDH2, ALDH9A1, ALDOB, ALKAL1, ALLC, ALX1,
AMHR2, AMZ1, ANAPC11, ANAPC16, ANGPTL1, ANK2, ANKH, ANKLE1, ANKRD13D, ANKRD33B, ANO9, ANXA2, AOX1, AP1G1, AP1M2, AP2A2, APBB3, APOA5, APOB, APOE, APOL5, APOLD1, APPL2, ARGFX, ARHGAP15,
ARHGAP18, ARHGAP36, ARHGAP40, ARHGAP6, ARIH2, ARL16, ARMCX6, ARRDC3, ASB10, ASB4, ASDURF, ASTL, ASTN1, ASXL1, ATG16L2, ATL3, ATM, ATP5F1A, ATP5PD, ATP7B, ATXN7L3, AVPR1A, AVPR1B, AXDND1, B3GALT2,
B4GALT6, B9D1, BACH2, BARHL1, BARHL2, BCL2L15, BCL9L, BEND4, BET1L, BHLHA9, BHLHE23, BIRC7, BLM, BMP3, BNIPL, BORA, BORCS7, BPIFB6, BRCA2, BTG2, BTNL8, BUB1, BUB1B, C2CD2, C3AR1,
C4A, C4B, CACNB4, CACNG1, CALHM3, CALML6, CAMKV, CAMTA2, CAPN6, CAPN7, CASP5, CASTOR2, CATSPERB, CATSPERG, CAVIN2, CBLIF, CBY1, CCDC107, CCDC15, CCDC160, CCDC182, CCDC74A, CCDC89, CCDC93, CCL21,
CCL23, CCL3, CCNB1IP1, CCNB2, CCNG2, CCR3, CCT3, CD101, CD163, CD1B, CDC25C, CDC42BPB, CDC6, CDCA2, CDCA7, CDHR4, CDK5RAP1, CDKN2C, CDO1, CDT1, CEACAM4, CEBPB, CEBPD, CECR2, CENPI,
CENPP, CERK, CERT1, CES3, CFAP100, CFL2, CHI3L2, CHN1, CHRAC1, CHRDL2, CHRNA1, CHRNB1, CHST8, CIB1, CIB3, CIBAR1, CINP, CIRSR, CKAP4, CKLF, CLEC4C, CLEC4D, CLK4, CLPSL2, CMIP,
CMTM2, CNBD2, CNNM1, CNOT12, CNOT8, CNTD1, COG2, COG3, COG4, COL23A1, COLEC10, COPG2, COPS4, COQ4, CORO1C, COX11, COX16, CPSF4, CPSF4L, CREBL2, CREBZF, CRH, CRHR2, CRISPLD2, CRLS1,
CS, CSRNP1, CST9, CTPS1, CUX2, CWH43, CXCL16, CYB5D2, CYP11A1, CYP11B1, CYP11B2, CYP17A1, CYP21A2, CYP4Z1, CYREN, CYYR1, DACT2, DAOA, DBT, DCAF10, DCAF11, DCAF12, DCST1, DCTN1, DDB1,
DDI1, DDIAS, DDIT4, DDX19A, DEAF1, DEDD, DEFB121, DEPDC7, DES, DHCR24, DHH, DHRS9, DIAPH3, DIS3L, DIXDC1, DLEC1, DLX2, DLX5, DNA2, DNAAF6, DNAJC15, DNASE1L1, DNER, DPF2, DPPA2,
DQX1, DRC5, DRC7, DRC9, DRICH1, DROSHA, DSG4, DTD1, DUSP13A, DYNLL2, DYNLT5, ECE1, ECHS1, ECI2, ECT2L, EDDM3B, EDNRB, EFCAB10, EFCAB3, EFNA2, EGR1, EHMT1, EIF2S3B, EIF4A1, EIF4A2,
EIF4A3, ELMO3, ELP5, EMB, EME1, EMX1, EN1, ENTPD2, ENTPD4, ENTREP2, EPB42, EPC2, EPHX1, EPHX3, ERLN, ERMP1, ERN1, ESPL1, ETFDH, ETS1, ETS2, ETV1, EVC2, EVX2, EXOC1,
EXOC5, EXOC7, EXT2, EZH1, F13A1, F2RL1, F7, FAH, FAHD1, FAIM2, FAM133A, FAM13A, FAM13B, FAM167A, FAM180B, FAM186A, FAM204A, FAM9B, FANCE, FARSA, FAXDC2, FBXO11, FBXO24, FBXO25, FBXO3,
FBXW5, FDFT1, FDXR, FFAR4, FGA, FGF11, FGF12, FGG, FHIP1B, FHIP2B, FLOT1, FOS, FOXRED1, FOXS1, FREM2, FSCB, FSD2, FXYD2, G0S2, G6PC1, GABRA4, GAL3ST3, GALM, GALNT1, GARIN1A,
GARIN1B, GARIN5B, GARIN6, GATA4, GATAD1, GCNT4, GCSAML, GDF3, GDF5, GFAP, GFM1, GFPT1, GHDC, GINS4, GJA1, GJC3, GKN1, GLI2, GLIS1, GLOD5, GLYATL3, GNA13, GNB1L, GOLGA8A, GOLGB1,
GOLT1A, GOT1L1, GPCPD1, GPR132, GPR137C, GPR139, GPR150, GPR156, GPR19, GPR3, GPR31, GPR63, GPS2, GRAP, GRIN2D, GSC2, GSTA1, GSTA5, GSTO1, GTF2B, GTF2H5, GTF3A, GTF3C6, GTSF1, GUCD1,
GYPC, GZF1, HACD3, HACL2, HBA2, HBB, HBD, HBG1, HBZ, HCRT, HDAC9, HEATR9, HESX1, HEXA, HEY2, HIBADH, HLF, HMG20A, HMG20B, HMGN3, HMX2, HNF4G, HNRNPA1L2, HNRNPA2B1, HNRNPK,
HOXB9, HOXC5, HOXD8, HPDL, HS6ST1, HSD17B10, HSD17B2, HSFX2, HSP90AB1, HSP90B1, HSPA1A, HSPA1B, HSPA1L, HSPA9, HTR1D, HYAL2, HYAL4, IDH1, IDH3A, IDI1, IDS, IER2, IER3, IFI27L1, IFI27L2,
IFITM10, IFRD2, IFT22, IFT46, IFT52, IGDCC3, IGFBP4, IL1RAPL1, IL25, IL33, IL36R, ILF2, ILKAP, IMMP1L, INO80B, INO80E, INPP5F, INTS11, IPCEF1, IRF9, ISL1, ITGB1BP1, IZUMO2, IZUMO3, JAZF1,
JDP2, JKAMP, JMJD8, KANK4, KANSL2, KASH5, KBTBD8, KCND2, KCNIP3, KCNJ10, KCNJ13, KCNJ2, KCNK2, KCNK6, KCNMB4, KCTD2, KCTD20, KDM6B, KERA, KHDC3L, KHNYN, KIAA1191, KIF15, KIF18A, KIF23,
KIF25, KIF5C, KIFAP3, KLF13, KLF17, KLF3, KLHL1, KLHL11, KLHL14, KLHL2, KLHL5, KLK15, KLRG2, KMT5B, KNL1, KRT1, KRT12, KRT13, KRT16, KRT17, KRT19, KRT2, KRT24, KRT25, KRT26,
KRT27, KRT28, KRT3, KRT33B, KRT35, KRT36, KRT37, KRT38, KRT4, KRT5, KRT6A, KRT6B, KRT6C, KRT71, KRT72, KRT74, KRT75, KRT77, KRT78, KRT79, KRT84, KRTAP23-1, KRTAP24-1, KRTAP8-1, KXD1,
LAIR1, LAMC3, LAPTM4B, LCNL1, LCT, LDHAL6B, LENEP, LGALS3BP, LGSN, LHFPL3, LHX1, LHX6, LIFR, LIX1L, LKAAEAR1, LLPH, LMAN1, LMNTD2, LMOD1, LOC102723553, LOC400499, LONRF1, LPL, LRIT2, LRIT3,
LRRC19, LRRC38, LRRC3B, LRRC41, LRRC53, LRRC56, LRRC63, LRRC72, LRTM1, LTF, LYPLAL1, MAGEB17, MANBAL, MAP3K15, MARCHF10, MATCAP1, MATK, MBD5, MBD6, MCCD1, MCHR1, MCIDAS, MCM3AP, MCRS1, MDH2,
MDM2, MED11, MED17, MED21, MED24, MED25, MED31, MEIOB, MELK, MEP1A, METTL23, METTL25B, MFSD6L, MGMT, MGRN1, MKKS, MKRN3, MLEC, MLH3, MLXIP, MMADHC, MMP26, MMUT, MN1, MORN2,
MORN5, MOV10, MRAP, MRC1, MRGPRD, MROH9, MRPL52, MRPS22, MS4A4A, MS4A6A, MSMP, MT1F, MTBP, MTCH1, MTFR1, MTFR2, MTTP, MTUS2, MYF5, MYLIP, MYO1H, MYO7A, MYPN, MYRF, MZT1,
N4BP3, NAB1, NABP2, NCAN, NCR3LG1, NDFIP2, NDUFB4, NEFM, NELFCD, NFX1, NFYB, NFYC, NGRN, NIPAL2, NKPD1, NKX2-8, NKX3-2, NKX6-3, NLRP2, NLRP7, NME2, NME4, NMU, NMUR1, NNT,
NONO, NOP58, NOX4, NPC1, NPM1, NPVF, NR2C1, NR4A1, NSG1, NSG2, NSMCE2, NT5DC4, NTF4, NTMT2, NUDC, NUDT22, NUDT7, NUMA1, NUP210L, NUS1, NUTM1, NWD1, NXNL2, NXPE4, OAT,
OAZ3, ODF2L, OLFM1, OPTC, OR10Q1, OR14K1, OR2D3, OR2K2, OR4C3, OR51T1, OR6B1, OR8D1, OSTM1, OTOP1, OTP, OVCH1, PACSIN2, PAFAH1B1, PAICS, PANX2, PAPSS2, PARM1, PARP3, PAX2, PCARE,
PCBP1, PCCA, PCDHB6, PCED1B, PCGF5, PCMTD2, PCNX1, PCSK4, PCSK7, PDIA2, PDSS2, PEBP1, PER1, PFKM, PHACTR3, PHAX, PHEX, PHF23, PHOX2A, PIF1, PIGF, PIGH, PIGQ, PKHD1, PLA2G10,
PLA2G5, PLEKHS1, PLPP5, PMFBP1, PNLIPRP3, POLD4, POLE4, POMK, POU3F4, PPA1, PPIAL4A, PPIB, PPIL2, PPP1R8, PPP2R1A, PPP2R3C, PRAG1, PRAME, PRDX2, PRELP, PRKAA1, PRKAR1A, PRKRIP1, PRLH, PRM3,
PROKR1, PROZ, PRR7, PRRG3, PSENEN, PSMD5, PSME2, PTCD3, PTF1A, PTGFRN, PTN, PTPRS, PXDNL, PYGB, PYURF, QARS1, RAB41, RAB5IF, RAD51C, RAET1E, RAI2, RAMP2, RAMP3, RARA, RBL2,
RBPJ, RCOR3, RFNG, RFPL4A, RFPL4AL1, RGN, RGPD2, RGS2, RHEX, RHOH, RHPN1, RHPN2, RIMKLB, RIOK3, RMDN1, RMDN2, RNASE11, RNASEK, RNF146, RNF17, RNF19A, RNF19B, RNF20, RNLS, RNPC3,
RPGRIP1, RPL22L1, RPL5, RPL6, RPL7, RPL7A, RPL7L1, RPS18, RPS19, RPS3A, RPS5, RPSA, RRAS, RSPH10B, RTL4, RTP2, RTP3, RTP5, RUVBL2, RWDD3, RXYLT1, RYBP, S100Z, S1PR3, SALL1,
SAMD7, SAP30BP, SARM1, SCAND3, SCARB1, SCARB2, SCGB2B2, SCN4A, SCPEP1, SEC22C, SEMA3E, SENP3, SERINC3, SFRP2, SFRP4, SGO1, SGSH, SGSM3, SH2D5, SIGLEC11, SIGLECL1, SIVA1, SKIC2, SLAIN2, SLC15A3,
SLC22A24, SLC22A3, SLC25A28, SLC25A3, SLC25A39, SLC27A6, SLC2A4RG, SLC31A2, SLC35A4, SLC35A5, SLC35E4, SLC35F4, SLC35H1, SLC39A10, SLC39A5, SLC39A9, SLC3A1, SLC40A1, SLC4A9, SLC51B, SLC61A1, SLC6A2, SLC6A8, SLC71A1, SLCO5A1,
SLITRK3, SLU7, SLURP1, SMARCA1, SMARCD3, SMIM20, SMN2, SMPDL3B, SMTN, SMTNL1, SMUG1, SNAI3, SNAP47, SNAPC3, SNRNP25, SNRNP35, SNX13, SNX14, SNX22, SNX32, SOWAHB, SOX8, SP3, SPAG16, SPATA21,
SPATA45, SPDYC, SPECC1L, SPOCK3, SPPL3, SPRY4, SPSB3, SPTSSA, SPX, SRSF1, SS18L2, SSBP3, SSNA1, SST, ST3GAL1, STC2, STKLD1, STXBP6, SUCNR1, SUMF1, SUOX, SUPT7L, SYNE1, SYNM, SYT6,
TAAR1, TAAR5, TAF1C, TAF1D, TAGLN, TAGLN2, TAGLN3, TBCA, TBCD, TBPL1, TBX19, TBX22, TBX5, TCAIM, TCEAL2, TCEAL4, TCP10L, TCTA, TCTN1, TDO2, TDRD1, TEDC2, TENM2, TENT2, TESK1,
TEX14, TEX35, TFPI2, TGFA, TGIF2LX, TH, TIGD3, TIMCC, TIMM44, TIMM8B, TKT, TLE4, TLE5, TLR9, TM4SF5, TMBIM4, TMEM129, TMEM135, TMEM14B, TMEM150C, TMEM151A, TMEM167A, TMEM215, TMEM218, TMEM219,
TMEM225, TMEM233, TMEM39A, TMEM40, TMEM59, TMEM60, TMEM69, TMIGD1, TMUB2, TNFRSF13B, TNFRSF17, TNFRSF1A, TNFSF14, TNFSF18, TNK1, TNXB, TP53AIP1, TP53INP2, TPH2, TPRA1, TPX2, TRAIP, TRAP1, TREML2, TREML4,
TRIM24, TRIM49C, TRIM58, TRPV4, TSC22D3, TSPAN17, TSPAN18, TSPAN6, TTBK1, TTC9B, TTLL6, TTLL8, TUBA3D, TUBE1, TUBGCP6, TUFM, TVP23A, UBASH3B, UBE2J2, UBE2U, UBL4B, UBL7, UBR5, UCN, UCN3,
UCP3, ULK1, UPP1, UQCRC1, URAD, URI1, USF1, USF2, USH1G, VARS1, VASH2, VDAC2, VEGFB, VHL, VNN1, VPS35L, VPS37D, VSIG8, VSIR, WAC, WBP4, WDR46, WEE2, WFIKKN1, WNT3A,
WNT6, WNT7B, WNT9A, XDH, XKRX, XRCC6, XRN2, YAF2, YPEL3, YWHAZ, ZBTB37, ZBTB39, ZCCHC17, ZCWPW2, ZDHHC2, ZDHHC20, ZFAND1, ZFAND2A, ZFAND2B, ZHX1, ZMYND10, ZNF169, ZNF226, ZNF280A, ZNF280D,
ZNF302, ZNF474, ZNF488, ZNF664, ZNF683, ZNF70, ZNF71, ZNF711, ZNF792, ZNF804A, ZNF875, ZNHIT3, ZSWIM7, ZZZ3
